Disease: Heart Block
Species: Homo sapiens
Database: Comparative Toxicogenomics Database
Identifier: MESH:D006327

Marker or mechanism genes (3):
- CACNA1D (calcium voltage-gated channel subunit alpha1 D): PMID 26831068
- LMNA (lamin A/C): PMID 15996213
- SCN10A (sodium voltage-gated channel alpha subunit 10): PMID 20062061

Therapeutic target genes (1):
- KCNJ5 (potassium inwardly rectifying channel subfamily J member 5): PMID 26831068
